microRNA set: GO0005102 receptor binding
Species: Homo sapiens
Database: miEAA, miRWalk GO mature

microRNAs (172):
hsa-miR-10a-5p hsa-miR-766-3p hsa-let-7e-5p hsa-miR-93-5p hsa-miR-218-5p hsa-miR-191-5p hsa-miR-26b-5p hsa-miR-25-3p hsa-miR-21-5p hsa-miR-181b-5p hsa-miR-143-3p hsa-miR-335-5p hsa-miR-449a hsa-miR-484 hsa-miR-505-5p hsa-miR-29b-3p hsa-miR-28-5p hsa-miR-92b-5p hsa-miR-33a-5p hsa-miR-224-5p hsa-miR-423-3p hsa-miR-505-3p hsa-let-7c-5p hsa-miR-206 hsa-miR-223-3p
hsa-miR-196a-5p hsa-miR-30b-5p hsa-miR-130b-3p hsa-miR-330-5p hsa-miR-100-5p hsa-miR-151a-5p hsa-miR-26a-5p hsa-miR-186-5p hsa-miR-24-3p hsa-miR-34a-5p hsa-miR-146a-5p hsa-miR-93-3p hsa-miR-30c-2-3p hsa-miR-214-3p hsa-miR-7-5p hsa-miR-106a-5p hsa-miR-301a-3p hsa-miR-19b-3p hsa-miR-200a-3p hsa-miR-18a-3p hsa-miR-520c-3p hsa-miR-192-5p hsa-miR-29a-3p hsa-miR-148a-3p hsa-miR-34c-5p
hsa-miR-150-5p hsa-miR-126-5p hsa-let-7d-5p hsa-miR-1229-3p hsa-miR-30e-3p hsa-miR-324-3p hsa-miR-1180-3p hsa-miR-488-5p hsa-miR-31-5p hsa-miR-135a-5p hsa-miR-130b-5p hsa-miR-744-5p hsa-miR-133a-3p hsa-miR-3620-3p hsa-miR-1296-5p hsa-miR-197-3p hsa-miR-96-5p hsa-miR-30a-5p hsa-miR-101-3p hsa-miR-1301-3p hsa-miR-451a hsa-miR-181a-5p hsa-miR-29c-3p hsa-miR-429 hsa-miR-17-3p
hsa-miR-125b-5p hsa-miR-10b-5p hsa-miR-145-5p hsa-miR-423-5p hsa-miR-15b-5p hsa-miR-769-5p hsa-let-7b-5p hsa-miR-181d-5p hsa-miR-18a-5p hsa-miR-16-5p hsa-miR-375-3p hsa-miR-200b-3p hsa-let-7a-5p hsa-miR-221-3p hsa-miR-500a-5p hsa-miR-215-5p hsa-miR-1260b hsa-miR-142-3p hsa-miR-940 hsa-miR-331-3p hsa-miR-195-5p hsa-miR-328-3p hsa-miR-106b-5p hsa-miR-92a-3p hsa-miR-99b-5p
hsa-miR-374b-5p hsa-miR-22-3p hsa-miR-124-3p hsa-miR-30c-5p hsa-miR-486-5p hsa-let-7f-5p hsa-miR-19b-1-5p hsa-miR-324-5p hsa-miR-99a-5p hsa-miR-148b-3p hsa-miR-34b-5p hsa-miR-361-3p hsa-miR-199a-5p hsa-miR-1226-3p hsa-miR-103a-3p hsa-miR-488-3p hsa-miR-138-5p hsa-miR-92b-3p hsa-miR-296-3p hsa-miR-340-5p hsa-miR-155-5p hsa-miR-128-3p hsa-miR-941 hsa-mir-186 hsa-miR-15a-5p
hsa-miR-326 hsa-miR-125a-5p hsa-miR-196b-5p hsa-miR-99b-3p hsa-miR-17-5p hsa-miR-1-3p hsa-miR-409-3p hsa-miR-183-5p hsa-miR-20a-5p hsa-miR-320a-3p hsa-miR-342-3p hsa-miR-615-3p hsa-miR-23a-3p hsa-miR-877-3p hsa-miR-27a-3p hsa-miR-765 hsa-miR-122-5p hsa-miR-130a-3p hsa-miR-361-5p hsa-miR-132-3p hsa-miR-23b-3p hsa-miR-629-5p hsa-miR-200c-3p hsa-miR-185-5p hsa-miR-193b-3p
hsa-miR-877-5p hsa-miR-935 hsa-miR-628-3p hsa-miR-211-5p hsa-miR-149-5p hsa-miR-141-3p hsa-miR-144-3p hsa-miR-346 hsa-miR-532-3p hsa-miR-98-5p hsa-miR-204-5p hsa-let-7f-1-3p hsa-miR-205-5p hsa-miR-182-5p hsa-miR-222-3p hsa-miR-421 hsa-miR-378a-3p hsa-miR-152-3p hsa-miR-126-3p hsa-miR-9-5p hsa-miR-187-3p hsa-miR-27b-3p
